Organism: Homo sapiens
Source: Enrichr library Virus-Host PPI P-HIPSTer 2020
Set type: human proteins that interact, or are predicted to interact, with a virus or viral protein
Resource: http://phipster.org/

Genes (46):
APP, ARHGEF4, ARRB2, ATM, CDK1, CDK2, CHUK, CSNK1A1, CTSL, DCLK2, EGFR, EP300, ERN2, GRB2, GSK3B, GSR, IRAK1, ITGA4, JAK1, MAP3K3, MAP3K9, MAPK4, NEK5, PBK, PIK3CA,
PNCK, PSKH1, RAD23B, RIPK3, SBK1, SBK2, SFN, SRC, STAT1, STAT3, STK3, TESK2, UBC, UBD, WEE2, YWHAB, YWHAE, YWHAG, YWHAH, YWHAQ, YWHAZ

Gene set: Melaka orthoreovirus sigma C
